# autoinflammation with pulmonary and cutaneous vasculitis

Organism: Homo sapiens
Source: GenCC gene-disease validity submissions

Genes (1):
- HCK (HCK proto-oncogene, Src family tyrosine kinase): limited (unknown, Labcorp Genetics (formerly Invitae)) PMID:31785789 PMID:34536415; limited (autosomal dominant, G2P) PMID:34536415; moderate (autosomal dominant, PanelApp Australia) PMID:34536415

Identifier: MONDO:0957204
